Organism: Danio rerio
Source: Gene Ontology annotations
Aspect: biological process
Evidence codes: IEA electronic annotation

Genes annotated directly (2):
- xpo7 (exportin 7): involved in, IEA
- xpo4 (exportin 4): involved in, IEA

Further genes annotated to more specific terms (80):
rae1 nup133 fam53b thoc1 nup188 lsg1 nup160 pttg1ipa dzip1 ran nxf1b eny2 kpnb1 nup205 nup58 ddx39aa si:dkey-17o15.2 cchcr1 nup85 ncbp2 gle1 anp32a ipo5 nup54 ipo13b
pom121 kpna3 ipo4 nup88 ddx39b nup214 thoc2 thoc7 nup107 nmd3 nup93 nup153 pttg1ip2 nup35 xpo1a pcid2 mcm3ap si:dkey-24l11.2 nup62l tprb nutf2 npm1b nup98 ipo13a lzts2b
strada tnpo1 poldip3 xpo6 kpna6 sdad1 snupn iws1 xpo1b tpra xpo5 tnpo2b prickle1b nxf1a ipo11 hikeshi xpot nxt2 lzts2a thoc6 thoc5 kpna5 cse1l kpna1 npm1a
ltv1 eif4ea nup42 eif6 zc3h11a

GO term: nuclear transport
The directed movement of substances into, out of, or within the nucleus.
Identifier: GO:0051169
Synonyms: nucleus transport
Parent terms: is a intracellular transport
Child terms with annotated genes: nucleocytoplasmic transport (82)
